Organism: Caenorhabditis elegans
Source: WormEnrichr library GO Molecular Function AutoRIF
Set type: genes linked to the term through PubMed papers that mention both

Genes (57):
sfa-1 ccr-4 glp-1 clk-2 C56E6.2 egg-1 sup-26 F15E6.3 aak-2 daf-16 meg-1 glp-4 unc-18 unc-64 gld-2 eng-1 neg-1 mlh-1 dog-1 cgh-1 msp-152 mrpl-36 ain-1 brc-1 rme-2
ccf-1 spn-4 glh-1 rnp-8 ain-2 pos-1 cdk-1 eef-1A.2 skn-1 pup-2 oma-1 gld-3 unc-75 rad-51 oma-2 gld-4 cpb-3 brc-2 sir-2.1 tra-2 rpl-11.1 daz-1 pab-1 gld-1 mtl-2
flp-18 lin-41 atl-1 uaf-2 F46C5.9 fcd-2 fem-3

Gene set: poly(U) RNA binding (GO:0008266)
